Organism: Homo sapiens
Source: Harmonizome dataset HMDB Metabolites of Enzymes
Set type: metabolite
Association: protein-metabolite associations by manual literature curation
Measurement: association by literature curation

Genes (34):
- APOA1 (apolipoprotein A1)
- APOA4 (apolipoprotein A4)
- APOA5 (apolipoprotein A5)
- APOB (apolipoprotein B)
- APOC3 (apolipoprotein C3)
- APOE (apolipoprotein E)
- CD36 (CD36 molecule (CD36 blood group))
- CEL (carboxyl ester lipase)
- CES1 (carboxylesterase 1)
- CETP (cholesteryl ester transfer protein)
- CPT1A (carnitine palmitoyltransferase 1A)
- CPT1B (carnitine palmitoyltransferase 1B)
- CPT2 (carnitine palmitoyltransferase 2)
- DGAT1 (diacylglycerol O-acyltransferase 1)
- DGAT2 (diacylglycerol O-acyltransferase 2)
- LIPA (lipase A, lysosomal acid type)
- LIPC (lipase C, hepatic type)
- LIPE (lipase E, hormone sensitive type)
- LIPF (lipase F, gastric type)
- LIPG (lipase G, endothelial type)
- LPL (lipoprotein lipase)
- MGLL (monoglyceride lipase)
- MOGAT1 (monoacylglycerol O-acyltransferase 1)
- MOGAT2 (monoacylglycerol O-acyltransferase 2)
- MOGAT3 (monoacylglycerol O-acyltransferase 3)
- MTTP (microsomal triglyceride transfer protein)
- P4HB (prolyl 4-hydroxylase subunit beta)
- PLB1 (phospholipase B1)
- PNLIP (pancreatic lipase)
- PNLIPRP1 (pancreatic lipase related protein 1)
- PNLIPRP2 (pancreatic lipase related protein 2 (gene/pseudogene))
- PNPLA3 (patatin like domain 3, 1-acylglycerol-3-phosphate O-acyltransferase)
- PNPLA4 (patatin like domain 4, phospholipase and triacylglycerol lipase)
- SLC27A1 (solute carrier family 27 member 1)

Set: TG(16:1(9Z)/22:1(13Z)/20:4(5Z,8Z,11Z,14Z))
Link: http://www.hmdb.ca/metabolites/HMDB48710
